Relations of Homo sapiens ART1 in MSigDB transcription factor motif sets, through Pathway Commons

ART1 has its expression controlled by REPIN1; TCF3; UBP1.